Gene set: negative regulation of cell proliferation (GO:0008285)
Species: Caenorhabditis elegans
Database: WormEnrichr library GO Biological Process AutoRIF
Set type: genes linked to the term through PubMed papers that mention both

Genes (45):
- akt-1 (Serine/threonine-protein kinase akt-1)
- akt-2 (Serine/threonine-protein kinase akt-2)
- apr-1 (Adenomatous polyposis coli protein;Adenomatous polyposis coli protein-related protein 1)
- bro-1 (Core-binding factor subunit beta homolog bro-1)
- cdk-11.1 (Cyclin-dependent kinase 11.1)
- cki-1 (Cyclin-dependent kinase inhibitor 1)
- daf-16 (Forkhead box protein O)
- daf-2 (Insulin-like receptor subunit beta;Protein kinase domain-containing protein;receptor protein-tyrosine kinase)
- dsh-2 (DiSHevelled related)
- F46C5.9 (WD_REPEATS_REGION domain-containing protein)
- fzr-1 (Fizzy-related protein homolog)
- gap-1 (C2 domain-containing protein;GTPase Activating Protein family;Ras GTPase-activating protein gap-1)
- gck-1 (Germinal center kinase 1;non-specific serine/threonine protein kinase)
- gld-1 (Female germline-specific tumor suppressor gld-1)
- gld-2 (Poly(A) RNA polymerase gld-2;polynucleotide adenylyltransferase)
- gld-4 (Poly(A) RNA polymerase gld-4)
- glp-1 (glp-1/Notch intracellular domain)
- inx-14 (Innexin-14)
- inx-21 (Innexin)
- inx-22 (Innexin)
- inx-8 (Innexin-8)
- inx-9 (Innexin)
- let-23 (Receptor tyrosine-protein kinase let-23;receptor protein-tyrosine kinase)
- let-363 (Target of rapamycin homolog)
- lin-1 (ETS domain-containing protein)
- lin-28 (Protein lin-28)
- lin-3 (EGF-like domain-containing protein;Protein lin-3)
- lin-35 (Retinoblastoma-like protein homolog lin-35)
- lin-41 (Protein lin-41)
- mab-3 (Protein male abnormal 3)
- mbk-2 (Dual specificity tyrosine-phosphorylation-regulated kinase mbk-2)
- mig-5 (Segment polarity protein dishevelled homolog mig-5)
- phg-1 (Growth arrest-specific protein 1 homolog)
- rbg-3 (Rab-GAP TBC domain-containing protein)
- rnt-1 (Runt-related transcription factor rnt-1)
- rsa-2 (Regulator of spindle assembly protein 2)
- rsf-1 (Ras association domain-containing protein 1 homolog)
- sgk-1 (Serine/threonine-protein kinase sgk-1)
- shc-1 (SHC-transforming protein homolog 1)
- sur-2 (Mediator of RNA polymerase II transcription subunit 23)
- sys-1 (Beta-catenin homolog sys-1)
- unc-37 (Transcription factor unc-37)
- wee-1.3 (Membrane-associated tyrosine- and threonine-specific cdc2-inhibitory kinase wee-1.3)
- wrm-1 (Armadillo repeat-containing protein wrm-1)
- zyg-1 (putative serine/threonine-protein kinase zyg-1)
